# motile cilium assembly

Organism: Homo sapiens
Source: Harmonizome dataset GO Biological Process Annotations 2023
Set type: biological process
Association: gene-biological process associations from curated gene annotations
Measurement: association by literature curation

The assembly of a motile cilium, a cilium that contains a regular longitudinal array of axonemal microtubules. In vertebrates, motile cilia are usually formed around a 9 + 2 microtubule core structure. Motile cilia are often found in tissues where propagation of fluid is necessary for proper organ development or function. (Gene Ontology, GO_0044458)

Genes (18):
ZMYND10, BBOF1, DYNLL1, RSPH6A, AHI1, DNAAF1, SPAG17, CCDC40, ENKD1, DNAAF3, CFAP221, BBS5, DNAAF11, CCDC39, RSPH9, E2F4, SPATA6, MCIDAS

Link: http://amigo.geneontology.org/amigo/term/GO_0044458
